zinc chaperone activity
Pseudomonas aeruginosa PAO1, Gene Ontology annotations

Binding to and delivering zinc ions to a target protein.

Identifier: GO:0140827
Synonyms: zinc carrier activity
Parent terms: is a metallochaperone activity
Aspect: molecular function
Evidence codes: IBA biological aspect of ancestor

Genes annotated directly (3):
- PA2945 (cobalamin biosynthesis protein CobW): enables, IBA
- PA4604 (hypothetical protein): enables, IBA
- PA5532 (pseudo): enables, IBA
